ZBTB49 (zinc finger and BTB domain containing 49)
Homo sapiens, DoRothEA, low-confidence levels D and E

Confidence scale: A (highest, curated) to E (lowest, predicted from motifs or co-expression)

Confidence E, positive mode of regulation (90):
- LSM11 (LSM11, U7 small nuclear RNA associated)
- ALKBH1 (alkB homolog 1, histone H2A dioxygenase)
- HARS2 (histidyl-tRNA synthetase 2, mitochondrial)
- NPRL2 (NPR2 like, GATOR1 complex subunit)
- TMEM201 (transmembrane protein 201)
- COMMD5 (COMM domain containing 5)
- DHX30 (DExH-box helicase 30)
- MED17 (mediator complex subunit 17)
- ZNF142 (zinc finger protein 142)
- DHX16 (DEAH-box helicase 16)
- ZNF2 (zinc finger protein 2)
- ESS2 (ess-2 spliceosome associated protein)
- TBP (TATA-box binding protein)
- ZNF45 (zinc finger protein 45)
- KDM8 (lysine demethylase 8 (putative))
- MTO1 (mitochondrial tRNA translation optimization 1)
- ZNF17 (zinc finger protein 17)
- ZNF79 (zinc finger protein 79)
- TBCCD1 (TBCC domain containing 1)
- ZNF71 (zinc finger protein 71)
- GPATCH1 (G-patch domain containing 1)
- SURF6 (surfeit 6)
- ZNF263 (zinc finger protein 263)
- ZNF502 (zinc finger protein 502)
- PRMT2 (protein arginine methyltransferase 2)
- ANKS3 (ankyrin repeat and sterile alpha motif domain containing 3)
- BRD2 (bromodomain containing 2)
- GORAB (golgin, RAB6 interacting)
- ZNF202 (zinc finger protein 202)
- COG3 (component of oligomeric golgi complex 3)
- FAM193A (family with sequence similarity 193 member A)
- CAAP1 (caspase activity and apoptosis inhibitor 1)
- STRIP1 (striatin interacting protein 1)
- MBD1 (methyl-CpG binding domain protein 1)
- SLC7A6OS (solute carrier family 7 member 6 opposite strand)
- MCM9 (minichromosome maintenance 9 homologous recombination repair factor)
- TVP23A (trans-golgi network vesicle protein 23 homolog A)
- BUD13 (BUD13 spliceosome associated protein)
- HINFP (histone H4 transcription factor)
- ATG16L1 (autophagy related 16 like 1)
- ZNF830 (zinc finger protein 830)
- L3MBTL2 (L3MBTL histone methyl-lysine binding protein 2)
- SAAL1 (serum amyloid A like 1)
- ZSCAN25 (zinc finger and SCAN domain containing 25)
- KIN (Kin17 DNA and RNA binding protein)
- FBXL12 (F-box and leucine rich repeat protein 12)
- RANBP3 (RAN binding protein 3)
- SETD4 (SET domain containing 4)
- NVL (nuclear VCP like)
- CDK13 (cyclin dependent kinase 13)
- ZSWIM3 (zinc finger SWIM-type containing 3)
- TMEM216 (transmembrane protein 216)
- SART3 (spliceosome associated factor 3, U4/U6 recycling protein)
- EDRF1 (erythroid differentiation regulatory factor 1)
- MTG2 (mitochondrial ribosome associated GTPase 2)
- ZNF549 (zinc finger protein 549)
- UBE2O (ubiquitin conjugating enzyme E2 O)
- ZNF746 (zinc finger protein 746)
- ZSCAN21 (zinc finger and SCAN domain containing 21)
- CSRNP2 (cysteine and serine rich nuclear protein 2)
- ZNF530 (zinc finger protein 530)
- SEC61A2 (SEC61 translocon subunit alpha 2)
- ZFP82 (ZFP82 zinc finger protein)
- ZNF74 (zinc finger protein 74)
- BTN2A1 (butyrophilin subfamily 2 member A1)
- INTS14 (integrator complex subunit 14)
- ZKSCAN5 (zinc finger with KRAB and SCAN domains 5)
- POC5 (POC5 centriolar protein)
- PRR3 (proline rich 3)
- EPC1 (enhancer of polycomb 1)
- CHTOP (chromatin target of PRMT1)
- ZNF7 (zinc finger protein 7)
- NCOA5 (nuclear receptor coactivator 5)
- ZNF250 (zinc finger protein 250)
- ZCCHC8 (zinc finger CCHC-type containing 8)
- ZSCAN9 (zinc finger and SCAN domain containing 9)
- PRPF31 (pre-mRNA processing factor 31)
- ZNF527 (zinc finger protein 527)
- CABIN1 (calcineurin binding protein 1)
- ZNF77 (zinc finger protein 77)
- SCYL3 (SCY1 like pseudokinase 3)
- ZNF786 (zinc finger protein 786)
- LTO1 (LTO1 maturation factor of ABCE1)
- TCF3 (transcription factor 3)
- ZNF140 (zinc finger protein 140)
- ZNF212 (zinc finger protein 212)
- ZNF3 (zinc finger protein 3)
- TOE1 (target of EGR1, exonuclease)
- CPSF7 (cleavage and polyadenylation specific factor 7)
- ACTR5 (actin related protein 5)
